organ or tissue specific immune response
Homo sapiens, Harmonizome dataset GO Biological Process Annotations

An immune response taking place in an organ or tissues such as the liver, brain, mucosa, or nervous system tissues. (Gene Ontology, GO_0002251)

Link: http://amigo.geneontology.org/amigo/term/GO:0002251
Set type: biological process
Association: gene-biological process associations from curated gene annotations
Measurement: association by literature curation

Genes (22):
BPIFB1 CAMP DEFA3 DEFB1 FFAR2 FFAR3 H2BC11 H2BC12 H2BC21 IFNL2 IFNLR1 IL4 IL6 IL6R LOC102724334 LTF NOD2 NOS2 OTUD7B PLA2G1B RNASE3 RPL39
